Organism: Sus scrofa
Source: Gene Ontology annotations
Aspect: biological process
Evidence codes: IEA electronic annotation

Genes annotated directly (1):
- DLL4 (delta like canonical Notch ligand 4): involved in, IEA

GO term: blood vessel lumenization
The process in which a developing blood vessel forms an endothelial lumen through which blood will flow.
Identifier: GO:0072554
Parent terms: is a endothelial tube morphogenesis; part of blood vessel morphogenesis
